Organism: Homo sapiens
Source: ChEA3 tissue library, heart
Content: genes co-expressed with the factor in samples of this tissue

Co-expressed genes (300):
ZSCAN12, SMARCAD1, RAD54B, ZNF614, ZIK1, ZNF184, USP1, ZNF823, MIS18BP1, ZNF214, NUDT21, TOPBP1, ZNF443, CCDC138, KIAA1586, MEX3C, ZNF678, ZNF180, ZNF551, C4orf46, ZMYM4, ARL5B, RLF, MIB1, GSTCD,
FIGNL1, SIKE1, ZNF644, AASDH, LRP6, TMPO, MIER3, APAF1, ZNF286A, ZMYM1, ZKSCAN4, EIF4B, WDR35, TTK, SMAD5, ZNF681, ZNF28, MAPK8, ZNF254, MMP16, CDC23, NDC1, RBBP8, UBTD2, CRNKL1,
POLR2B, CEP57, DCLRE1A, DESI2, CEP162, DEPDC1, CENPK, ETAA1, NUP58, ZW10, XRCC5, ATF2, SUV39H2, FANCL, TAF1B, TRIM36, ZNF33B, ZNF625, ETNK1, ZBTB34, PANK3, THAP12, ZBTB33, MPHOSPH9, CCDC15,
RBM12, HAUS6, SPIN1, FANCB, MIS12, DDX50, ZNF138, N4BP2, LSM11, ESCO2, WDCP, ASPM, LIN54, ZNF14, ZNF92, SPATA7, ZGRF1, NUP155, USP6NL, TMTC3, MSH2, CDK14, KIF20B, ZNF616, DHX9,
ZNF836, ZNF749, BORA, IREB2, ZNF107, TP53BP1, KIF18A, NUP205, DHX40, HLTF, NCAPG, IFT88, REST, MBTD1, SAXO6, ZNF737, SCML2, ELMOD2, CCNT2, CMTR2, CENPE, ZNF329, PLK4, TMSB15A, ZNF146,
ZFP62, HS2ST1, PALS1, SRBD1, GPATCH2, KIF14, RALGPS2, TXNDC16, SF3B1, MSH6, WDR76, ZNF623, ADGRL2, PPP4R1, CCDC88A, ESCO1, KNSTRN, ZNF12, LRRC40, TOP2B, ZNF709, GMPS, ZNF300, CKAP5, ZNF43,
GPRASP3, TMSB15B, U2SURP, ZNF35, BRIP1, FAM111B, XPO1, RNF138, GDI2, PURG, GEN1, LDAH, ABHD17B, BAG4, ACTL6A, ZFP82, RP11-255H23.2, CDK6, ZNF606, CTD-2561J22.2, NEDD1, ZNF518B, DNA2, ZNF594, WDR48,
ZNF416, PPP4R3A, PALS2, ZFP37, LPIN2, EML4, ZFYVE9, CDC7, DEK, CTNNB1, GABPB1, ZNF776, FBXO5, JMJD1C, TCF12, SKIL, ANAPC1, ERI2, UHRF2, ZNF850, SLC30A6, WDR75, TOP2A, NUP50, PMS1,
STAG1, TIA1, CPSF6, PWWP2A, TAF2, POLD3, FLVCR1, ARID2, CCDC77, E2F5, TOPORS, CDK1, LGR4, INTS2, LTA4H, ZNF268, SMC3, QSER1, NUF2, ZBTB1, DDX52, PIK3C3, PYGO1, CCDC14, ARMCX5,
KIAA0753, RYK, ANGEL2, ZNF84, CIP2A, ITGB3BP, CNOT6, ZBTB5, ACVR2A, PIBF1, TBC1D31, VMA21, LARS1, NCAPG2, KCTD3, ZNF85, HMMR, TFAM, WDR19, ECT2, DDX20, ZUP1, RACGAP1, KIAA1143, FANCI,
CEP290, RBL1, HNRNPR, TPR, ZDBF2, SUZ12, RFX3, SLC18B1, SETDB1, ZNF473, TRMT11, MTF2, FUBP1, HAUS1, RNGTT, RBBP4, PPAT, XRN2, RFC5, ZNF195, NOC3L, RBAK, KLHL23, ARHGAP11A, LMBR1,
VPS54, SENP5, SUDS3, THAP9, ZNF426, DYNC2H1, ARHGAP19, IPO9, CHD8, TNKS, CNTLN, YEATS2, TGFBR1, EIF3E, MATR3, NSD3, RMI1, CHEK1, GXYLT1, NCAPD3, NUP160, MASTL, NIPAL1, KIF23, ARL6

Transcription factor: ZNF627 (zinc finger protein 627)
